Relations of Homo sapiens MRGBP in curated interaction databases, through Pathway Commons

MRGBP interacts with ACTA1 (BioGRID) [PMID 17573780]; ACTB (BioGRID/HPRD) [PMID 12963728, 17573780]; ACTC1 (BioGRID) [PMID 30890647]; ACTG1 (BioGRID) [PMID 17573780]; ACTL6A (IntAct/BioGRID/HPRD) [PMID 12963728, 15647280, 16230350, 17573780]; ACTR5 (HPRD) [PMID 16230350]; ACTR6 (IntAct/HPRD) [PMID 15647280, 16230350, 24463511]; ACTR8 (HPRD) [PMID 16230350]; ANP32E (IntAct) [PMID 24463511]; AP5S1 (BioGRID) [PMID 33961781]; BPGM (BioGRID) [PMID 26186194]; BRD2 (BioGRID) [PMID 30554943]; BRD3 (BioGRID) [PMID 30554943]; BRD4 (BioGRID) [PMID 30554943]; BRD8 (IntAct/BioGRID/HPRD) [PMID 12963728, 15647280, 16230350, 17573780, 20051959, 24463511 and 4 more]; CEP250 (IntAct/BioGRID) [PMID 28514442, 33961781]; CMSS1 (BioGRID) [PMID 26186194]; DAPK1 (IntAct/BioGRID) [PMID 29513927]; DIP2A (BioGRID) [PMID 18218781]; DMAP1 (IntAct/BioGRID/HPRD) [PMID 12963728, 15647280, 16230350, 17573780, 24463511, 26344197 and 2 more]; EAF1 (IntAct) [PMID 16230350]; ELAVL1 (BioGRID) [PMID 19322201]; EMSY (BioGRID) [PMID 24981860]; EP400 (IntAct/BioGRID/HPRD) [PMID 12963728, 15647280, 16230350, 24463511, 28514442, 29028833 and 1 more]; EP400P1 (IntAct/BioGRID) [PMID 28514442, 33961781].
MRGBP interacts with EPC1 (IntAct/BioGRID/HPRD) [PMID 12963728, 15647280, 16230350, 17573780, 24463511, 27153538 and 2 more]; EPC2 (IntAct/BioGRID/HPRD) [PMID 15647280, 16230350, 17573780, 24463511, 28514442, 33961781]; ESR2 (BioGRID) [PMID 29509190]; FOXR1 (IntAct/BioGRID) [PMID 25609649, 26186194, 28514442, 33961781]; FOXR2 (IntAct/BioGRID) [PMID 26186194, 28514442, 33961781]; GATAD1 (BioGRID) [PMID 24981860]; H2AZ1 (IntAct/BioGRID) [PMID 22467210, 24463511, 33961781, 35271311]; H2AZ2 (BioGRID) [PMID 17573780]; H2BC1 (IntAct/BioGRID) [PMID 26186194, 28514442, 33961781]; H2BC10 (IntAct/BioGRID) [PMID 24463511, 25281560, 34079125]; H2BC21 (BioGRID) [PMID 17573780]; H2BC4 (IntAct/BioGRID) [PMID 24463511, 25281560, 34079125]; H2BC6 (IntAct/BioGRID) [PMID 24463511, 25281560, 34079125]; H2BC7 (IntAct/BioGRID) [PMID 24463511, 25281560, 34079125]; H2BC8 (IntAct/BioGRID) [PMID 24463511, 25281560, 34079125]; H3-3A (BioGRID) [PMID 36089195]; H3-3B (BioGRID) [PMID 36089195]; H3C1 (BioGRID) [PMID 36089195]; H3C10 (BioGRID) [PMID 36089195]; H3C11 (BioGRID) [PMID 36089195]; H3C12 (BioGRID) [PMID 36089195]; H3C2 (BioGRID) [PMID 36089195]; H3C3 (BioGRID) [PMID 36089195]; H3C4 (BioGRID) [PMID 36089195]; H3C6 (BioGRID) [PMID 36089195].
MRGBP interacts with H3C7 (BioGRID) [PMID 36089195]; H3C8 (BioGRID) [PMID 36089195]; H4C1 (BioGRID) [PMID 30804502]; H4C11 (BioGRID) [PMID 30804502]; H4C12 (BioGRID) [PMID 30804502]; H4C13 (BioGRID) [PMID 30804502]; H4C14 (BioGRID) [PMID 30804502]; H4C15 (BioGRID) [PMID 30804502]; H4C16 (BioGRID) [PMID 30804502]; H4C2 (BioGRID) [PMID 30804502]; H4C3 (BioGRID) [PMID 30804502]; H4C4 (BioGRID) [PMID 30804502]; H4C5 (BioGRID) [PMID 30804502]; H4C6 (BioGRID) [PMID 30804502]; H4C8 (BioGRID) [PMID 30804502]; H4C9 (BioGRID) [PMID 30804502]; HEXIM1 (BioGRID) [PMID 29845934]; HNRNPK (BioGRID) [PMID 17573780]; HNRNPM (BioGRID) [PMID 17573780]; HNRNPU (BioGRID) [PMID 17573780]; HSPA1A (HPRD) [PMID 12963728]; HSPA1B (HPRD) [PMID 12963728]; HSPA1L (IntAct) [PMID 12963728]; HSPA4 (BioGRID) [PMID 12963728, 17573780]; HSPB1 (IntAct/BioGRID) [PMID 25277244].
MRGBP interacts with ING1 (IntAct/BioGRID/HPRD) [PMID 12963728]; ING3 (IntAct/BioGRID/HPRD) [PMID 12963728, 15647280, 16230350, 24463511, 26496610, 28514442 and 1 more]; ING5 (BioGRID) [PMID 33961781]; INO80B (HPRD) [PMID 16230350]; INO80C (HPRD) [PMID 16230350]; INO80E (HPRD) [PMID 16230350]; IPO9 (IntAct) [PMID 24463511]; JAZF1 (BioGRID) [PMID 31281901]; KAT5 (IntAct/BioGRID/HPRD) [PMID 12963728, 15647280, 16230350, 17573780, 18218781, 24463511 and 4 more]; KCTD21 (IntAct/BioGRID) [PMID 28514442, 33961781]; KDM5A (BioGRID) [PMID 24981860]; KDM5C (BioGRID) [PMID 33961781]; KPNA2 (BioGRID) [PMID 17573780]; KPNA3 (BioGRID) [PMID 33961781]; KPNA4 (IntAct/BioGRID) [PMID 28514442, 33961781]; KPNB1 (BioGRID) [PMID 17573780]; KRTAP1-1 (IntAct/BioGRID) [PMID 32296183]; KRTAP10-7 (IntAct/BioGRID) [PMID 25416956, 32296183]; KRTAP17-1 (IntAct/BioGRID) [PMID 32296183]; KRTAP5-7 (IntAct/BioGRID) [PMID 32296183]; LIN28A (IntAct) [PMID 34816099]; LMNA (BioGRID) [PMID 17573780]; LRRK2 (IntAct/BioGRID) [PMID 24510904]; MAX (BioGRID) [PMID 29028833]; MBTD1 (IntAct/BioGRID) [PMID 17573780, 27153538, 28514442, 33961781, 35705031].
MRGBP interacts with MDC1 (IntAct/BioGRID) [PMID 29656893]; MEAF6 (IntAct/BioGRID/HPRD) [PMID 12963728, 15647280, 16230350, 28514442, 33961781]; MED23 (IntAct/BioGRID) [PMID 25281560]; MFHAS1 (IntAct/BioGRID) [PMID 29513927]; MORF4L1 (IntAct/DIP/BioGRID/HPRD) [PMID 12963728, 15647280, 16230350, 16407074, 17573780, 18218781 and 12 more]; MORF4L2 (IntAct/BioGRID/HPRD) [PMID 12963728, 15647280, 16230350, 17573780, 20332121, 24463511 and 7 more]; MRFAP1 (BioGRID) [PMID 17573780, 24981860]; MRFAP1L1 (BioGRID) [PMID 24981860]; MSL1 (BioGRID) [PMID 19650074]; MYC (IntAct/BioGRID) [PMID 21150319, 35140242, 36424410]; MYCL (IntAct/BioGRID) [PMID 28514442, 33961781]; MYOD1 (IntAct/BioGRID) [PMID 35140242]; NBPF19 (BioGRID) [PMID 32296183]; NFRKB (HPRD) [PMID 16230350]; NOTCH2NLA (IntAct/BioGRID) [PMID 25416956, 32296183]; NOTCH2NLC (IntAct) [PMID 32296183]; NUP50 (BioGRID) [PMID 26186194]; PALB2 (BioGRID) [PMID 24981860]; PHF12 (BioGRID) [PMID 24981860]; PLAC1 (BioGRID) [PMID 26186194]; PLEKHA4 (BioGRID) [PMID 31091453]; PLSCR4 (IntAct) [PMID 16230350]; PRKDC (IntAct) [PMID 24463511]; RAF1 (BioGRID) [PMID 36244648]; RAMP2 (HPRD) [PMID 16230350].
MRGBP interacts with RBBP7 (BioGRID) [PMID 17573780]; RECQL4 (BioGRID) [PMID 29229926]; REST (BioGRID) [PMID 27976729]; RIF1 (BioGRID) [PMID 26344197]; RSL1D1 (IntAct/BioGRID) [PMID 12963728]; RUVBL1 (IntAct/BioGRID/HPRD) [PMID 12963728, 15647280, 16230350, 17573780, 24463511, 28514442 and 2 more]; RUVBL2 (IntAct/BioGRID/HPRD) [PMID 12963728, 15647280, 16230350, 17573780, 24463511, 28514442 and 1 more]; S100A2 (BioGRID) [PMID 33961781]; SH3BP4 (IntAct/BioGRID) [PMID 18654987]; SIN3B (BioGRID) [PMID 17573780, 24981860]; SLC16A11 (IntAct) [PMID 28666119]; SRCAP (IntAct/BioGRID/HPRD) [PMID 15647280, 16230350, 17573780, 24463511]; SSRP1 (IntAct) [PMID 24463511]; SUPT16H (IntAct) [PMID 24463511]; TROAP (HPRD) [PMID 16230350]; TRRAP (IntAct/BioGRID/HPRD) [PMID 12963728, 15647280, 16230350, 24463511, 28514442, 33961781]; TUBA1A (BioGRID) [PMID 17573780]; TUBB (HPRD) [PMID 12963728]; TUBB2A (BioGRID) [PMID 17573780]; UBR7 (IntAct/BioGRID) [PMID 28514442]; USP7 (BioGRID) [PMID 35271311]; VAV2 (IntAct/BioGRID) [PMID 18654987]; VPS72 (IntAct/BioGRID/HPRD) [PMID 12963728, 15647280, 16230350, 18218781, 24463511, 28514442 and 1 more]; XRCC5 (IntAct) [PMID 24463511]; YEATS4 (IntAct/BioGRID/HPRD) [PMID 12963728, 15647280, 16230350, 24463511, 26186194, 26496610 and 2 more].
MRGBP interacts with YIF1A (HPRD) [PMID 12963728]; ZNHIT1 (IntAct/HPRD) [PMID 15647280, 16230350, 24463511]; ZRANB1 (BioGRID) [PMID 35944360].
MRGBP is in a complex with ACTB (IntAct) [PMID 12963728, 14681455, 14966270, 15647280, 27153538]; ACTL6A (IntAct/CORUM) [PMID 12963728, 14681455, 14966270, 15647280, 27153538]; BRD8 (IntAct/CORUM) [PMID 12963728, 14681455, 14966270, 15647280, 27153538]; DMAP1 (IntAct/CORUM) [PMID 12963728, 14681455, 14966270, 15647280, 27153538]; EP400 (IntAct/CORUM) [PMID 12963728, 14681455, 14966270, 15647280, 27153538]; EPC1 (IntAct/CORUM) [PMID 12963728, 14681455, 14966270, 15647280, 27153538]; EPC2 (IntAct/CORUM) [PMID 12963728, 14681455, 14966270, 15647280, 27153538]; ING3 (IntAct/CORUM) [PMID 12963728, 14681455, 14966270, 15647280, 27153538]; KAT5 (IntAct/CORUM) [PMID 12963728, 14681455, 14966270, 15647280, 27153538]; MBTD1 (IntAct) [PMID 12963728, 14681455, 14966270, 15647280, 27153538]; MEAF6 (IntAct/CORUM) [PMID 12963728, 14681455, 14966270, 15647280, 27153538]; MORF4L1 (IntAct/CORUM) [PMID 12963728, 14681455, 14966270, 15647280, 27153538]; MORF4L2 (IntAct/CORUM) [PMID 12963728, 14681455, 14966270, 15647280, 27153538]; RUVBL1 (IntAct/CORUM) [PMID 12963728, 14681455, 14966270, 15647280, 27153538]; RUVBL2 (IntAct/CORUM) [PMID 12963728, 14681455, 14966270, 15647280, 27153538]; TRRAP (IntAct/CORUM) [PMID 12963728, 14681455, 14966270, 15647280, 27153538]; VPS72 (IntAct/CORUM) [PMID 12963728, 14681455, 14966270, 15647280, 27153538]; YEATS4 (IntAct/CORUM) [PMID 12963728, 14681455, 14966270, 15647280, 27153538].